Organism: Homo sapiens
Source: Harmonizome dataset GO Biological Process Annotations 2015
Set type: biological process

Genes (1):
ARCN1

Gene list: cerebellar purkinje cell layer maturation
A developmental process, independent of morphogenetic (shape) change, that is required for the cerebellar Purkinje cell layer to attain its fully functional state. The Purkinje cell layer lies just underneath the molecular layer of the cerebellar cortex. It contains the neuronal cell bodies of the Purkinje cells that are arranged side by side in a single layer. Candelabrum interneurons are vertically oriented between the Purkinje cells. Purkinje neurons are inhibitory and provide the output of the cerebellar cortex through axons that project into the white matter. Extensive dendritic trees from the Purkinje cells extend upward in a single plane into the molecular layer where they synapse with parallel fibers of granule cells. (Gene Ontology, GO_0021691)
Link: http://amigo.geneontology.org/amigo/term/GO:0021691
